Organism: Homo sapiens
Source: Probes & Drugs

Targets (4):
- CTSB (cathepsin B): biochemical pActivity 5.87
- CTSK (cathepsin K): biochemical pActivity 6.39
- CTSL (cathepsin L): biochemical pActivity 5.99
- CTSS (cathepsin S): biochemical pActivity 8.74; cellular pActivity 8.3

Compound: CHEMBL249915
